Elevated expression in Innate lymphoid cells (cell type group)
Homo sapiens, Human Protein Atlas

Genes (124):
- ABCB5 (ATP binding cassette subfamily B member 5): (group enriched, 87.9 nCPM)
- ABHD15 (abhydrolase domain containing 15): (cell type enhanced, 52.0 nCPM)
- AREG (amphiregulin): (cell type enhanced, 3588.5 nCPM)
- ASTL (astacin like metalloendopeptidase): (cell type enhanced, 56.9 nCPM)
- C16orf54 (chromosome 16 open reading frame 54): (cell type enhanced, 59.3 nCPM)
- C20orf204 (chromosome 20 open reading frame 204): (cell type enhanced, 19.0 nCPM)
- CCR4 (C-C motif chemokine receptor 4): (group enriched, 13.6 nCPM)
- CD2 (CD2 molecule): (group enriched, 131.5 nCPM)
- CD40LG (CD40 ligand): (cell type enhanced, 20.5 nCPM)
- CD69 (CD69 molecule): (cell type enhanced, 1663.3 nCPM)
- CD7 (CD7 molecule): (group enriched, 332.7 nCPM)
- CD96 (CD96 molecule): (cell type enhanced, 734.9 nCPM)
- CDC14A (cell division cycle 14A): (cell type enhanced, 730.7 nCPM)
- CPNE7 (copine 7): (cell type enhanced, 48.2 nCPM)
- CSF2 (colony stimulating factor 2): (cell type enhanced, 59.2 nCPM)
- CTSW (cathepsin W): (cell type enhanced, 145.9 nCPM)
- CXCR4 (C-X-C motif chemokine receptor 4): (cell type enhanced, 1589.7 nCPM)
- CXCR6 (C-X-C motif chemokine receptor 6): (cell type enhanced, 27.4 nCPM)
- CYP26C1 (cytochrome P450 family 26 subfamily C member 1): (cell type enhanced, 4.7 nCPM)
- CYSLTR1 (cysteinyl leukotriene receptor 1): (cell type enhanced, 129.5 nCPM)
- DUSP2 (dual specificity phosphatase 2): (cell type enhanced, 538.1 nCPM)
- EML4 (EMAP like 4): (cell type enhanced, 1052.7 nCPM)
- ENSG00000272980: (cell type enhanced, 22.1 nCPM)
- FFAR3 (free fatty acid receptor 3): (cell type enhanced, 4.2 nCPM)
- FSD1 (fibronectin type III and SPRY domain containing 1): (cell type enhanced, 26.6 nCPM)
- FXYD7 (FXYD domain containing ion transport regulator 7): (group enriched, 58.8 nCPM)
- FYN (FYN proto-oncogene, Src family tyrosine kinase): (cell type enhanced, 1307.3 nCPM)
- GBP5 (guanylate binding protein 5): (group enriched, 39.7 nCPM)
- GFI1 (growth factor independent 1 transcriptional repressor): (cell type enhanced, 22.1 nCPM)
- GIMAP6 (GTPase, IMAP family member 6): (group enriched, 34.6 nCPM)
- GPR171 (G protein-coupled receptor 171): (cell type enhanced, 32.1 nCPM)
- GPR174 (G protein-coupled receptor 174): (cell type enhanced, 26.7 nCPM)
- GPR42 (G protein-coupled receptor 42): (cell type enhanced, 4.8 nCPM)
- GPR65 (G protein-coupled receptor 65): (cell type enhanced, 134.6 nCPM)
- GPR68 (G protein-coupled receptor 68): (cell type enhanced, 59.7 nCPM)
- ICOS (inducible T cell costimulator): (group enriched, 148.1 nCPM)
- IFNL1 (interferon lambda 1): (group enriched, 3.3 nCPM)
- IL17F (interleukin 17F): (group enriched, 4.1 nCPM)
- IL2 (interleukin 2): (group enriched, 11.6 nCPM)
- IL23R (interleukin 23 receptor): (cell type enriched, 142.9 nCPM)
- IL26 (interleukin 26): (cell type enhanced, 15.6 nCPM)
- IL2RA (interleukin 2 receptor subunit alpha): (group enriched, 160.1 nCPM)
- IL2RG (interleukin 2 receptor subunit gamma): (cell type enhanced, 7.7 nCPM)
- IL4I1 (interleukin 4 induced 1): (group enriched, 379.1 nCPM)
- IL7R (interleukin 7 receptor): (group enriched, 3240.4 nCPM)
- IL9R (interleukin 9 receptor): (cell type enhanced, 5.8 nCPM)
- ITGB7 (integrin subunit beta 7): (cell type enhanced, 35.8 nCPM)
- ITK (IL2 inducible T cell kinase): (cell type enhanced, 135.9 nCPM)
- JMY (junction mediating and regulatory protein, p53 cofactor): (cell type enhanced, 698.4 nCPM)
- KIT (KIT proto-oncogene, receptor tyrosine kinase): (cell type enhanced, 512.9 nCPM)
- KLRB1 (killer cell lectin like receptor B1): (group enriched, 955.1 nCPM)
- KLRF2 (killer cell lectin like receptor F2): (cell type enhanced, 9.8 nCPM)
- KRT81 (keratin 81): (cell type enhanced, 53.6 nCPM)
- KRT83 (keratin 83): (cell type enhanced, 2.0 nCPM)
- LCK (LCK proto-oncogene, Src family tyrosine kinase): (cell type enhanced, 53.6 nCPM)
- LINGO4 (leucine rich repeat and Ig domain containing 4): (cell type enhanced, 6.2 nCPM)
- LPXN (leupaxin): (cell type enhanced, 348.1 nCPM)
- LTA (lymphotoxin alpha): (cell type enriched, 2.4 nCPM)
- LTB (lymphotoxin beta): (cell type enhanced, 19.2 nCPM)
- MORC1 (MORC family CW-type zinc finger 1): (cell type enhanced, 200.7 nCPM)
- MPV17L (MPV17 mitochondrial inner membrane protein like): (cell type enhanced, 1.7 nCPM)
- NCR2 (natural cytotoxicity triggering receptor 2): (group enriched, 8.8 nCPM)
- NCR3 (natural cytotoxicity triggering receptor 3): (cell type enhanced, 17.3 nCPM)
- NFKB1 (nuclear factor kappa B subunit 1): (cell type enhanced, 1999.1 nCPM)
- NLRC3 (NLR family CARD domain containing 3): (cell type enhanced, 58.9 nCPM)
- OR4D1 (olfactory receptor family 4 subfamily D member 1): (cell type enhanced, 3.6 nCPM)
- P2RY10 (P2Y receptor family member 10): (cell type enhanced, 44.7 nCPM)
- P2RY8 (P2Y receptor family member 8): (cell type enhanced, 261.9 nCPM)
- PDE4A (phosphodiesterase 4A): (cell type enhanced, 297.4 nCPM)
- PIK3IP1 (phosphoinositide-3-kinase interacting protein 1): (cell type enhanced, 224.3 nCPM)
- PIWIL3 (piwi like RNA-mediated gene silencing 3): (group enriched, 37.1 nCPM)
- PPP1R16B (protein phosphatase 1 regulatory subunit 16B): (cell type enhanced, 368.0 nCPM)
- PRMT9 (protein arginine methyltransferase 9): (cell type enhanced, 438.1 nCPM)
- PTGDR (prostaglandin D2 receptor): (cell type enhanced, 57.5 nCPM)
- PTGER4 (prostaglandin E receptor 4): (cell type enhanced, 169.8 nCPM)
- PTH2 (parathyroid hormone 2): (group enriched, 14.0 nCPM)
- PTPN22 (protein tyrosine phosphatase non-receptor type 22): (group enriched, 465.3 nCPM)
- PTPN7 (protein tyrosine phosphatase non-receptor type 7): (cell type enhanced, 97.3 nCPM)
- RASAL3 (RAS protein activator like 3): (cell type enhanced, 54.8 nCPM)
- RUNX2 (RUNX family transcription factor 2): (cell type enhanced, 924.4 nCPM)
- RUNX3 (RUNX family transcription factor 3): (cell type enhanced, 271.8 nCPM)
- SATB1 (SATB homeobox 1): (cell type enhanced, 398.1 nCPM)
- SCART1 (scavenger receptor family member expressed on T cells 1): (cell type enhanced, 105.5 nCPM)
- SCML4 (Scm polycomb group protein like 4): (cell type enhanced, 331.3 nCPM)
- SCN1B (sodium voltage-gated channel beta subunit 1): (cell type enhanced, 108.5 nCPM)
- SH2D1B (SH2 domain containing 1B): (group enriched, 42.5 nCPM)
- SHANK1 (SH3 and multiple ankyrin repeat domains 1): (cell type enhanced, 34.1 nCPM)
- SHISAL2A (shisa like 2A): (cell type enhanced, 31.5 nCPM)
- SLAMF1 (signaling lymphocytic activation molecule family member 1): (cell type enhanced, 55.0 nCPM)
- SLAMF6 (SLAM family member 6): (cell type enhanced, 37.8 nCPM)
- SOCS1 (suppressor of cytokine signaling 1): (cell type enhanced, 179.2 nCPM)
- SOST (sclerostin): (cell type enhanced, 6.1 nCPM)
- STAT4 (signal transducer and activator of transcription 4): (cell type enhanced, 843.2 nCPM)
- SYTL3 (synaptotagmin like 3): (cell type enhanced, 1390.6 nCPM)
- TARP (TCR gamma alternate reading frame protein): (cell type enhanced, 44.8 nCPM)
- TAS2R14 (taste 2 receptor member 14): (cell type enhanced, 1.2 nCPM)
- TBC1D10C (TBC1 domain family member 10C): (cell type enhanced, 50.0 nCPM)
- TCF7 (transcription factor 7): (cell type enhanced, 203.7 nCPM)
- TESPA1 (thymocyte expressed, positive selection associated 1): (cell type enhanced, 91.5 nCPM)
- TG (thyroglobulin): (cell type enhanced, 106.8 nCPM)
- TMEM156 (transmembrane protein 156): (cell type enhanced, 140.2 nCPM)
- TMEM184C (transmembrane protein 184C): (group enriched, 233.9 nCPM)
- TMIGD2 (transmembrane and immunoglobulin domain containing 2): (group enriched, 139.5 nCPM)
- TNFAIP3 (TNF alpha induced protein 3): (cell type enhanced, 2537.4 nCPM)
- TNFRSF18 (TNF receptor superfamily member 18): (cell type enhanced, 224.2 nCPM)
- TNFRSF25 (TNF receptor superfamily member 25): (cell type enhanced, 131.8 nCPM)
- TNFRSF4 (TNF receptor superfamily member 4): (cell type enhanced, 126.9 nCPM)
- TNFSF11 (TNF superfamily member 11): (cell type enriched, 146.8 nCPM)
- TNFSF8 (TNF superfamily member 8): (cell type enhanced, 51.3 nCPM)
- TOX2 (TOX high mobility group box family member 2): (cell type enhanced, 252.2 nCPM)
- TRAT1 (T cell receptor associated transmembrane adaptor 1): (cell type enhanced, 24.1 nCPM)
- TRBC1 (T cell receptor beta constant 1): (group enriched, 165.4 nCPM)
- TRBC2 (T cell receptor beta constant 2): (cell type enhanced, 59.3 nCPM)
- TRDC (T cell receptor delta constant): (group enriched, 109.3 nCPM)
- TRGC1 (T cell receptor gamma constant 1): (cell type enhanced, 8.6 nCPM)
- TRGV10 (T cell receptor gamma variable 10 (non-functional)): (group enriched, 3.0 nCPM)
- TRGV9 (T cell receptor gamma variable 9): (group enriched, 14.3 nCPM)
- TXK (TXK tyrosine kinase): (cell type enhanced, 490.6 nCPM)
- UBASH3A (ubiquitin associated and SH3 domain containing A): (cell type enhanced, 11.0 nCPM)
- XCL1 (X-C motif chemokine ligand 1): (group enriched, 314.2 nCPM)
- XCL2 (X-C motif chemokine ligand 2): (group enriched, 208.3 nCPM)
- ZAP70 (zeta chain of T cell receptor associated protein kinase 70): (cell type enhanced, 30.0 nCPM)
- ZBED4 (zinc finger BED-type containing 4): (cell type enhanced, 145.6 nCPM)
- ZFP36L2 (ZFP36 like 2 zinc finger CCCH-type): (cell type enhanced, 1799.0 nCPM)
